Organism: Bos taurus
Source: Gene Ontology annotations
Aspect: biological process
Evidence codes: IBA biological aspect of ancestor; IDA direct assay; IEA electronic annotation; ISS sequence or structural similarity

Genes annotated directly (2):
- DAO: involved in, IEA
- DDO (D-aspartate oxidase): involved in, IDA PMID:1555574; IDA PMID:2901415; IDA PMID:3611051; IDA PMID:7915543; 4 more

GO term: D-amino acid catabolic process
The chemical reactions and pathways resulting in the breakdown of D-amino acids, the D-enantiomers of amino acids.
Identifier: GO:0019478
Synonyms: D-amino acid breakdown; D-amino acid catabolism; D-amino acid degradation
Parent terms: is a amino acid catabolic process; is a non-proteinogenic amino acid catabolic process
